Ganglioside GD1a (d18:1/18:0)
Homo sapiens, Harmonizome dataset HMDB Metabolites of Enzymes

Link: http://www.hmdb.ca/metabolites/HMDB11795
Set type: metabolite
Association: protein-metabolite associations by manual literature curation
Measurement: association by literature curation

Genes (39):
GBA2, PIGX, PIGO, PIGV, PIGM, PLEKHA8, PIGS, PIGK, NPC2, PIGQ, LBP, PIGN, PIGZ, PIGL, B3GNT5, PIGU, CPTP, CD1C, CD1E, PIGF, PIGT, CD1D, B3GALT5, PIGG, GLTPD2,
PIGA, PIGY, PIGH, CD1A, PIGB, GPAA1, PIGC, GM2A, PLEKHA8P1, CD1B, GBGT1, GLTP, PIGW, PIGP
